microRNA set: regulation of immune system process (GO:0002682)
Species: Homo sapiens
Database: miEAA, GO Annotations indirect mature

microRNAs (740):
hsa-miR-4710, hsa-miR-3691-5p, hsa-miR-2277-3p, hsa-miR-4741, hsa-miR-612, hsa-miR-5787, hsa-miR-548aj-5p, hsa-miR-5582-3p, hsa-miR-93-5p, hsa-miR-6873-3p, hsa-miR-5590-3p, hsa-miR-3143, hsa-miR-5189-5p, hsa-miR-569, hsa-miR-519b-3p, hsa-miR-372-3p, hsa-miR-4654, hsa-miR-302b-5p, hsa-miR-1228-3p, hsa-miR-181a-5p, hsa-miR-511-3p, hsa-miR-127-3p, hsa-miR-3655, hsa-miR-367-5p, hsa-miR-561-5p,
hsa-miR-1207-3p, hsa-miR-3921, hsa-miR-424-5p, hsa-miR-3609, hsa-miR-6746-5p, hsa-miR-1306-5p, hsa-miR-3144-5p, hsa-miR-4429, hsa-miR-124-3p, hsa-miR-4731-5p, hsa-miR-548v, hsa-miR-302b-3p, hsa-miR-6825-5p, hsa-miR-4707-3p, hsa-miR-744-3p, hsa-miR-5006-5p, hsa-miR-494-3p, hsa-miR-186-5p, hsa-miR-497-5p, hsa-miR-548c-5p, hsa-miR-519a-3p, hsa-miR-7847-3p, hsa-miR-4786-3p, hsa-miR-1825, hsa-miR-199b-5p,
hsa-miR-6768-5p, hsa-miR-4650-3p, hsa-miR-216a-3p, hsa-miR-545-5p, hsa-miR-556-5p, hsa-let-7e-5p, hsa-miR-6499-3p, hsa-miR-7843-3p, hsa-miR-3925-5p, hsa-miR-766-5p, hsa-miR-26b-5p, hsa-miR-181b-5p, hsa-miR-4446-3p, hsa-miR-3976, hsa-miR-3682-5p, hsa-miR-339-5p, hsa-miR-506-5p, hsa-miR-6728-5p, hsa-miR-4457, hsa-miR-483-5p, hsa-let-7g-5p, hsa-miR-607, hsa-miR-6809-3p, hsa-miR-4291, hsa-miR-338-3p,
hsa-miR-548i, hsa-miR-6840-3p, hsa-miR-634, hsa-miR-548ay-5p, hsa-miR-1290, hsa-miR-4252, hsa-miR-4789-5p, hsa-miR-526b-3p, hsa-miR-590-5p, hsa-miR-6776-5p, hsa-miR-217-5p, hsa-miR-4424, hsa-miR-5589-5p, hsa-miR-149-5p, hsa-miR-6754-5p, hsa-miR-548bb-5p, hsa-miR-8064, hsa-miR-3611, hsa-miR-6882-3p, hsa-miR-5680, hsa-miR-3179, hsa-miR-6821-3p, hsa-miR-4802-5p, hsa-miR-3606-3p, hsa-miR-4492,
hsa-miR-27b-3p, hsa-let-7b-5p, hsa-miR-377-3p, hsa-miR-660-3p, hsa-miR-1285-3p, hsa-miR-4768-5p, hsa-miR-135b-3p, hsa-miR-4253, hsa-miR-548l, hsa-miR-514b-5p, hsa-miR-3150a-3p, hsa-miR-30e-3p, hsa-miR-1255b-5p, hsa-miR-892c-5p, hsa-miR-513b-5p, hsa-miR-100-5p, hsa-miR-30d-5p, hsa-miR-4501, hsa-miR-4764-5p, hsa-miR-206, hsa-miR-3605-5p, hsa-let-7a-5p, hsa-miR-6776-3p, hsa-miR-5088-5p, hsa-miR-3117-5p,
hsa-miR-573, hsa-miR-6868-3p, hsa-miR-4292, hsa-miR-216b-3p, hsa-miR-20a-5p, hsa-miR-187-3p, hsa-miR-6732-3p, hsa-miR-3180-5p, hsa-miR-4498, hsa-miR-106a-5p, hsa-miR-3619-5p, hsa-miR-6860, hsa-miR-3124-3p, hsa-miR-4739, hsa-miR-500a-5p, hsa-miR-5580-3p, hsa-miR-122-5p, hsa-miR-2467-3p, hsa-miR-326, hsa-miR-376c-5p, hsa-miR-6730-3p, hsa-miR-3679-5p, hsa-miR-363-3p, hsa-miR-6763-5p, hsa-miR-513c-5p,
hsa-miR-6829-5p, hsa-miR-302d-5p, hsa-miR-4455, hsa-miR-4736, hsa-miR-6779-5p, hsa-miR-150-5p, hsa-miR-146a-3p, hsa-miR-548ad-5p, hsa-miR-6824-3p, hsa-miR-3177-5p, hsa-miR-6797-5p, hsa-miR-7154-3p, hsa-miR-29a-3p, hsa-miR-4310, hsa-miR-3689b-5p, hsa-miR-145-5p, hsa-miR-2053, hsa-miR-548k, hsa-miR-10b-3p, hsa-miR-141-5p, hsa-miR-10a-5p, hsa-miR-6831-5p, hsa-miR-100-3p, hsa-miR-6819-3p, hsa-miR-92a-3p,
hsa-miR-134-3p, hsa-miR-6127, hsa-miR-2052, hsa-miR-8072, hsa-miR-3175, hsa-miR-92b-3p, hsa-miR-520b-3p, hsa-miR-4728-5p, hsa-miR-6716-5p, hsa-miR-3125, hsa-miR-4503, hsa-miR-3130-3p, hsa-miR-548au-5p, hsa-miR-3924, hsa-miR-1297, hsa-miR-3916, hsa-miR-379-5p, hsa-miR-6760-5p, hsa-miR-6892-3p, hsa-miR-8066, hsa-miR-7154-5p, hsa-miR-6083, hsa-miR-4719, hsa-miR-6799-5p, hsa-miR-542-3p,
hsa-miR-1178-3p, hsa-miR-548c-3p, hsa-miR-6783-5p, hsa-miR-3681-3p, hsa-miR-4314, hsa-miR-302c-5p, hsa-miR-5587-5p, hsa-miR-7157-5p, hsa-miR-6769b-3p, hsa-miR-29b-2-5p, hsa-miR-642a-5p, hsa-miR-6508-5p, hsa-miR-3914, hsa-miR-195-5p, hsa-miR-524-3p, hsa-miR-4670-3p, hsa-miR-2276-3p, hsa-miR-342-3p, hsa-miR-548ar-3p, hsa-miR-6790-3p, hsa-miR-6745, hsa-miR-1537-5p, hsa-miR-525-3p, hsa-miR-7-1-3p, hsa-miR-3158-3p,
hsa-miR-4307, hsa-miR-1248, hsa-miR-6741-3p, hsa-miR-6766-5p, hsa-miR-98-5p, hsa-miR-4638-5p, hsa-miR-3622a-5p, hsa-miR-544a, hsa-miR-3960, hsa-miR-455-5p, hsa-miR-6736-3p, hsa-miR-877-3p, hsa-miR-8055, hsa-miR-4784, hsa-miR-188-5p, hsa-miR-320c, hsa-miR-30b-5p, hsa-miR-4637, hsa-miR-186-3p, hsa-miR-548ah-5p, hsa-miR-30c-5p, hsa-miR-548ae-5p, hsa-miR-548am-5p, hsa-miR-1224-3p, hsa-miR-6800-3p,
hsa-miR-3689a-3p, hsa-miR-9-5p, hsa-miR-4712-5p, hsa-miR-4717-3p, hsa-miR-4687-3p, hsa-miR-25-3p, hsa-miR-3162-5p, hsa-miR-3689b-3p, hsa-miR-92a-2-5p, hsa-miR-6782-3p, hsa-miR-6749-3p, hsa-miR-619-3p, hsa-miR-6859-5p, hsa-miR-504-3p, hsa-miR-455-3p, hsa-miR-4699-3p, hsa-miR-373-3p, hsa-miR-30e-5p, hsa-miR-331-3p, hsa-miR-769-5p, hsa-miR-4287, hsa-miR-548ax, hsa-miR-30b-3p, hsa-miR-302e, hsa-miR-30d-3p,
hsa-miR-4675, hsa-miR-144-3p, hsa-miR-5001-5p, hsa-miR-432-3p, hsa-miR-1234-3p, hsa-miR-1343-5p, hsa-miR-29c-3p, hsa-miR-194-3p, hsa-miR-4647, hsa-miR-3120-3p, hsa-miR-329-5p, hsa-miR-6838-5p, hsa-miR-6506-5p, hsa-miR-1226-3p, hsa-miR-148b-3p, hsa-miR-190a-3p, hsa-miR-6126, hsa-miR-1910-3p, hsa-miR-211-5p, hsa-miR-5191, hsa-miR-17-5p, hsa-miR-5187-5p, hsa-miR-579-3p, hsa-miR-652-5p, hsa-miR-6792-5p,
hsa-miR-519c-3p, hsa-miR-544b, hsa-miR-8087, hsa-miR-627-3p, hsa-miR-519d-3p, hsa-miR-4694-3p, hsa-miR-1249-5p, hsa-miR-1286, hsa-miR-4721, hsa-miR-103a-2-5p, hsa-miR-770-5p, hsa-miR-1252-5p, hsa-miR-8067, hsa-let-7d-5p, hsa-miR-1273h-5p, hsa-miR-3187-5p, hsa-miR-3689a-5p, hsa-miR-6731-5p, hsa-miR-548av-5p, hsa-miR-4725-3p, hsa-miR-383-3p, hsa-miR-302d-3p, hsa-miR-3689c, hsa-miR-6851-5p, hsa-miR-4666a-5p,
hsa-miR-7515, hsa-miR-548o-5p, hsa-miR-4302, hsa-miR-6886-3p, hsa-miR-495-3p, hsa-miR-527, hsa-miR-520e-3p, hsa-miR-4729, hsa-miR-876-5p, hsa-miR-4708-5p, hsa-miR-4683, hsa-miR-5000-5p, hsa-miR-4778-3p, hsa-miR-498-5p, hsa-miR-6511b-5p, hsa-miR-411-3p, hsa-miR-520g-3p, hsa-miR-410-3p, hsa-miR-7854-3p, hsa-miR-6826-3p, hsa-miR-204-5p, hsa-miR-1283, hsa-miR-939-5p, hsa-miR-302c-3p, hsa-miR-4726-3p,
hsa-miR-4747-3p, hsa-miR-3616-5p, hsa-miR-548w, hsa-miR-548az-3p, hsa-miR-3927-3p, hsa-miR-361-3p, hsa-miR-595, hsa-miR-548f-3p, hsa-miR-1185-5p, hsa-miR-6792-3p, hsa-miR-6791-5p, hsa-miR-942-3p, hsa-miR-4316, hsa-miR-548x-5p, hsa-miR-4797-5p, hsa-miR-503-5p, hsa-miR-383-5p, hsa-miR-2110, hsa-miR-409-5p, hsa-miR-28-3p, hsa-miR-484, hsa-miR-7855-5p, hsa-miR-30a-3p, hsa-miR-624-3p, hsa-miR-4268,
hsa-miR-655-5p, hsa-miR-1289, hsa-miR-335-3p, hsa-miR-204-3p, hsa-miR-4779, hsa-miR-6770-5p, hsa-miR-548b-3p, hsa-miR-513a-5p, hsa-miR-548f-5p, hsa-miR-520d-3p, hsa-miR-362-3p, hsa-miR-3612, hsa-miR-1277-5p, hsa-miR-6764-3p, hsa-miR-15b-5p, hsa-miR-432-5p, hsa-miR-1294, hsa-miR-7162-3p, hsa-miR-4257, hsa-miR-301a-5p, hsa-miR-765, hsa-miR-938, hsa-miR-6810-5p, hsa-miR-520c-3p, hsa-miR-4294,
hsa-miR-4723-3p, hsa-miR-4270, hsa-miR-409-3p, hsa-miR-4636, hsa-miR-4774-5p, hsa-miR-656-3p, hsa-miR-4256, hsa-miR-4433b-5p, hsa-miR-6739-5p, hsa-miR-5195-3p, hsa-miR-4433a-3p, hsa-miR-1321, hsa-miR-4772-5p, hsa-miR-4537, hsa-miR-139-5p, hsa-miR-942-5p, hsa-miR-363-5p, hsa-miR-4443, hsa-miR-4495, hsa-miR-4732-3p, hsa-miR-138-2-3p, hsa-miR-4773, hsa-miR-1253, hsa-miR-3202, hsa-miR-5704,
hsa-miR-6894-5p, hsa-miR-30c-2-3p, hsa-miR-4666b, hsa-miR-4505, hsa-miR-1237-3p, hsa-miR-377-5p, hsa-miR-6081, hsa-miR-6789-3p, hsa-miR-6874-3p, hsa-miR-153-5p, hsa-miR-761, hsa-miR-223-5p, hsa-miR-548aw, hsa-miR-297, hsa-miR-548ao-5p, hsa-miR-491-5p, hsa-miR-450a-2-3p, hsa-miR-340-5p, hsa-miR-4700-3p, hsa-miR-4653-5p, hsa-miR-548a-3p, hsa-miR-380-3p, hsa-miR-3689e, hsa-miR-6780b-5p, hsa-miR-5193,
hsa-miR-2276-5p, hsa-miR-548h-5p, hsa-miR-5696, hsa-miR-215-5p, hsa-miR-512-3p, hsa-miR-31-5p, hsa-miR-1255a, hsa-miR-7110-3p, hsa-miR-3153, hsa-miR-548e-3p, hsa-miR-346, hsa-miR-30a-5p, hsa-miR-4308, hsa-miR-6504-3p, hsa-miR-4433b-3p, hsa-miR-4772-3p, hsa-miR-6743-5p, hsa-miR-1911-5p, hsa-miR-7107-5p, hsa-miR-6832-3p, hsa-miR-4504, hsa-miR-4726-5p, hsa-miR-4768-3p, hsa-miR-20b-3p, hsa-miR-200a-3p,
hsa-let-7c-5p, hsa-miR-6133, hsa-miR-1247-3p, hsa-miR-513b-3p, hsa-miR-7150, hsa-miR-7114-5p, hsa-miR-567, hsa-miR-4691-5p, hsa-miR-3150b-3p, hsa-miR-3977, hsa-miR-3137, hsa-miR-4453, hsa-miR-548y, hsa-miR-3941, hsa-miR-5589-3p, hsa-miR-103a-3p, hsa-miR-6771-5p, hsa-miR-3191-5p, hsa-miR-8485, hsa-miR-6129, hsa-miR-621, hsa-miR-7108-3p, hsa-miR-27a-3p, hsa-miR-548ak, hsa-miR-6866-3p,
hsa-miR-129-5p, hsa-miR-6788-5p, hsa-miR-1295a, hsa-miR-603, hsa-miR-142-5p, hsa-miR-4435, hsa-miR-3616-3p, hsa-miR-613, hsa-miR-205-5p, hsa-miR-4493, hsa-miR-6134, hsa-miR-16-5p, hsa-miR-5190, hsa-miR-762, hsa-miR-6812-3p, hsa-miR-379-3p, hsa-miR-4441, hsa-miR-4762-3p, hsa-miR-5100, hsa-miR-5681b, hsa-miR-367-3p, hsa-miR-619-5p, hsa-miR-4271, hsa-miR-605-3p, hsa-miR-1468-3p,
hsa-miR-128-3p, hsa-miR-4795-5p, hsa-miR-4646-5p, hsa-miR-7106-5p, hsa-miR-3529-5p, hsa-miR-7973, hsa-miR-548d-5p, hsa-miR-21-5p, hsa-miR-4646-3p, hsa-miR-1307-3p, hsa-miR-4490, hsa-miR-30c-1-3p, hsa-miR-518a-5p, hsa-miR-4685-3p, hsa-miR-155-5p, hsa-miR-141-3p, hsa-miR-148a-5p, hsa-miR-4752, hsa-miR-199a-5p, hsa-miR-3942-3p, hsa-miR-19b-3p, hsa-miR-6785-5p, hsa-miR-143-3p, hsa-miR-181d-5p, hsa-miR-661,
hsa-miR-1-3p, hsa-miR-196a-5p, hsa-miR-4695-5p, hsa-miR-6074, hsa-miR-3167, hsa-miR-3911, hsa-miR-15a-5p, hsa-miR-4533, hsa-miR-425-5p, hsa-miR-192-5p, hsa-miR-4755-3p, hsa-miR-7-2-3p, hsa-miR-873-5p, hsa-miR-6514-5p, hsa-miR-301b-5p, hsa-miR-548j-5p, hsa-miR-6742-3p, hsa-miR-1207-5p, hsa-miR-6086, hsa-miR-8056, hsa-miR-1915-3p, hsa-miR-6721-5p, hsa-miR-4662b, hsa-miR-4802-3p, hsa-miR-3613-3p,
hsa-miR-20b-5p, hsa-miR-6883-5p, hsa-miR-580-3p, hsa-miR-29a-5p, hsa-miR-183-5p, hsa-miR-7845-5p, hsa-miR-411-5p, hsa-miR-4506, hsa-miR-8054, hsa-miR-2861, hsa-miR-1304-3p, hsa-miR-664a-3p, hsa-miR-5007-3p, hsa-miR-202-3p, hsa-miR-4796-3p, hsa-miR-4696, hsa-miR-548ap-5p, hsa-miR-19a-3p, hsa-miR-378a-5p, hsa-miR-8082, hsa-miR-3680-5p, hsa-miR-4286, hsa-miR-6516-3p, hsa-miR-4458, hsa-miR-32-5p,
hsa-miR-548e-5p, hsa-miR-320a-3p, hsa-miR-330-5p, hsa-miR-3689f, hsa-miR-3123, hsa-miR-107, hsa-miR-6089, hsa-miR-6833-3p, hsa-miR-5688, hsa-miR-4652-5p, hsa-miR-8060, hsa-miR-4528, hsa-miR-6817-3p, hsa-miR-149-3p, hsa-miR-5582-5p, hsa-miR-222-3p, hsa-miR-29b-3p, hsa-miR-4510, hsa-miR-4423-3p, hsa-miR-221-3p, hsa-miR-6811-5p, hsa-miR-4465, hsa-miR-6806-5p, hsa-miR-181c-5p, hsa-miR-3620-3p,
hsa-miR-4483, hsa-miR-4500, hsa-miR-4635, hsa-miR-7851-3p, hsa-miR-6846-3p, hsa-miR-890, hsa-miR-3649, hsa-miR-6862-5p, hsa-miR-3183, hsa-miR-378a-3p, hsa-miR-4762-5p, hsa-miR-302a-3p, hsa-miR-1226-5p, hsa-miR-3191-3p, hsa-miR-320d, hsa-miR-4688, hsa-miR-548ar-5p, hsa-miR-148b-5p, hsa-miR-6513-3p, hsa-miR-6877-3p, hsa-miR-6511a-5p, hsa-miR-5586-3p, hsa-miR-450b-5p, hsa-miR-423-5p, hsa-miR-526b-5p,
hsa-miR-7977, hsa-miR-578, hsa-miR-6516-5p, hsa-miR-1279, hsa-miR-887-5p, hsa-miR-4756-5p, hsa-miR-516b-5p, hsa-miR-491-3p, hsa-miR-6804-5p, hsa-miR-125b-2-3p, hsa-miR-3174, hsa-miR-577, hsa-miR-4804-3p, hsa-miR-4763-3p, hsa-miR-187-5p, hsa-miR-3688-3p, hsa-miR-5011-3p, hsa-miR-5089-5p, hsa-miR-4680-5p, hsa-miR-6780a-5p, hsa-miR-4769-5p, hsa-miR-133a-3p, hsa-miR-211-3p, hsa-miR-650, hsa-miR-376b-5p,
hsa-miR-6807-5p, hsa-miR-133b, hsa-miR-6758-3p, hsa-miR-95-5p, hsa-miR-922, hsa-miR-548a-5p, hsa-miR-361-5p, hsa-miR-1304-5p, hsa-miR-6130, hsa-miR-6815-5p, hsa-miR-548as-5p, hsa-miR-1293, hsa-miR-548ab, hsa-miR-4266, hsa-miR-24-3p, hsa-miR-4672, hsa-miR-4750-3p, hsa-miR-6764-5p, hsa-let-7i-5p, hsa-miR-6867-5p, hsa-miR-6857-5p, hsa-miR-329-3p, hsa-miR-548aq-5p, hsa-miR-5697, hsa-miR-4640-5p,
hsa-miR-15b-3p, hsa-miR-4534, hsa-miR-664b-3p, hsa-miR-548g-5p, hsa-miR-609, hsa-miR-8085, hsa-miR-559, hsa-miR-106b-5p, hsa-miR-6088, hsa-miR-6772-5p, hsa-miR-520h, hsa-miR-4540, hsa-miR-548av-3p, hsa-miR-3689d, hsa-miR-214-3p, hsa-miR-4653-3p, hsa-miR-335-5p, hsa-miR-4770, hsa-miR-520a-3p, hsa-miR-4538, hsa-miR-6865-5p, hsa-miR-7109-3p, hsa-miR-6756-5p, hsa-miR-574-5p, hsa-miR-320b,
hsa-miR-1827, hsa-miR-589-3p, hsa-miR-26a-5p, hsa-miR-548m, hsa-miR-518c-5p, hsa-miR-548b-5p, hsa-miR-6733-5p, hsa-miR-6778-3p, hsa-miR-7113-5p, hsa-miR-4261, hsa-miR-4426, hsa-miR-4798-5p, hsa-let-7f-5p, hsa-miR-767-5p, hsa-miR-6729-3p
